Organism: Homo sapiens
Source: miEAA, miRPathDB GO Biological process mature

microRNAs (13):
- hsa-miR-125a-5p
- hsa-miR-133b
- hsa-miR-135a-5p
- hsa-miR-143-3p
- hsa-miR-1471
- hsa-miR-200c-3p
- hsa-miR-203a-3p
- hsa-miR-214-3p
- hsa-miR-29b-3p
- hsa-miR-31-5p
- hsa-miR-34a-5p
- hsa-miR-34c-3p
- hsa-miR-574-3p

microRNA set: odontogenesis
